# SLC-mediated transmembrane transport

Organism: Homo sapiens
Source: miEAA, miRPathDB Reactome mature

microRNAs (7):
- hsa-miR-4285
- hsa-miR-4711-5p
- hsa-miR-4639-5p
- hsa-miR-6744-5p
- hsa-miR-126-3p
- hsa-miR-6853-5p
- hsa-miR-7160-3p
